pyrimidine-containing compound salvage
Candida albicans SC5314, Gene Ontology annotations

Any process that generates a pyrimidine-containing compound, a nucleobase, nucleoside, nucleotide or nucleic acid that contains a pyrimidine base, from derivatives of them without de novo synthesis.

Identifier: GO:0008655
Parent terms: is a metabolic compound salvage; is a pyrimidine-containing compound biosynthetic process
Aspect: biological process
Evidence codes: IBA biological aspect of ancestor; ISS sequence or structural similarity

Genes annotated directly (5):
- FCA1 (cytosine deaminase): involved in, IBA
- FCY2 (Fcy2p): acts upstream of or within, ISS PMID:15504867
- FCY21 (purine-cytosine permease): acts upstream of or within, ISS PMID:15504867
- FUR1 (uracil phosphoribosyltransferase): acts upstream of or within, ISS PMID:15155225
- URK1 (uridine kinase): involved in, IBA
